Organism: Homo sapiens
Source: miEAA, miRPathDB GO Biological process mature

microRNAs (4):
- hsa-miR-205-5p
- hsa-miR-155-5p
- hsa-miR-22-3p
- hsa-miR-135a-5p

microRNA set: positive regulation of cartilage development
